Organism: Candida albicans SC5314
Source: Gene Ontology annotations
Aspect: cellular component
Evidence codes: IBA biological aspect of ancestor

Genes annotated directly (1):
- TOR1 (phosphatidylinositol kinase-related protein kinase): part of, IBA

Further genes annotated to more specific terms (5):
CAALFM_C112430WA, CAALFM_CR06090WA, KOG1, TCO89, TSC11

GO term: TOR complex
A protein complex that contains at least TOR (target of rapamycin) in complex with other signaling components. Mediates the phosphorylation and activation of downstream signaling components including PKB (AKT) or S6K.
Identifier: GO:0038201
Synonyms: target of rapamycin complex; TOR signaling complex
Parent terms: is a intracellular protein-containing complex
Child terms with annotated genes: TORC1 complex (3); TORC2 complex (3)
